Organism: Mus musculus (genes given as human orthologs)
Source: Harmonizome dataset WikiPathways Pathways 2014
Set type: pathway

Genes (60):
CCNE2 CDKN2B RBL1 CCNG2 TP53 CDK2 MCM7 E2F1 PKMYT1 CCND3 MCM4 PCNA CDC25A CCNA1 ORC1 CCND1 MDM2 CDKN1B MNAT1 MCM3 POLA2 RPA1 PRIM2 PRIM1 GADD45A
E2F6 MCM6 CDK1 TFDP2 ORC4 ORC5 MCM5 RPA3 CDK7 CDKN1A ATM E2F5 ORC6 CDKN2A CCNE1 CDK6 CDK4 WEE1 MCM2 ORC3 RPA2 RB1 CDKN2D E2F2 CDKN2C
CDC45 E2F3 CCNH MYC E2F4 POLE POLE2 TFDP1 CCND2 ORC2

Gene list: G1 to S cell cycle control(Mus musculus)
Link: http://www.wikipathways.org/instance/WP413_r84705
